Organism: Gallus gallus
Source: Gene Ontology annotations
Aspect: biological process
Evidence codes: IBA biological aspect of ancestor; IEA electronic annotation

Genes annotated directly (3):
- OSGEPL1 (O-sialoglycoprotein endopeptidase like 1): involved in, IEA
- LOC112532301 (SUA5 domain-containing protein): involved in, IBA
- YRDC (yrdC N6-threonylcarbamoyltransferase domain containing): involved in, IBA; IEA

GO term: tRNA threonylcarbamoyladenosine modification
The attachment of a carbonyl group and a threonine to the amino group of the adenine residue immediately 3' of the anticodon, in tRNAs that decode ANN codons (where N is any base).
Identifier: GO:0002949
Synonyms: t6A biosynthesis; t6A biosynthetic process; t6A tRNA modification; threonylcarbamoyladenosine anabolism; threonylcarbamoyladenosine biosynthesis; threonylcarbamoyladenosine biosynthetic process
Parent terms: is a tRNA modification
